# ABarppapp

Organism: Caenorhabditis elegans
Source: Alliance of Genome Resources curated wild-type expression

embryonic cell

Genes expressed here (3):
- egl-18 (Putative transcription factor egl-18): (Nematoda Life Stage, in situ reporter) PMID:11532911
- elt-6 (Transcription factor elt-6): (Nematoda Life Stage, in situ reporter) PMID:11532911
- hlh-2 (Helix-loop-helix protein hlh-2): (Nematoda Life Stage, immunohistochemistry) PMID:9187144

Identifier: WBbt:0006240
Parent terms: is a embryonic cell
